Joubert syndrome 33
Xenopus tropicalis, Alliance of Genome Resources disease annotations

A Joubert syndrome that has material basis in homozygous or compound heterozygous mutation in the PIBF1 gene on chromosome 13q21.

Identifier: DOID:0080279
Synonyms: JBTS33; PIBF1-RELATED CONDITION
Parent terms: is a Joubert syndrome
Evidence codes: IEA electronic annotation

Associated genes (1):
- pibf1 (progesterone immunomodulatory binding factor 1): implicated via orthology, IEA based on PIBF1 (Hsa), Pibf1 (Mmu)
